Organism: Rattus norvegicus
Source: Gene Ontology annotations
Aspect: biological process
Evidence codes: ISO sequence orthology; ISS sequence or structural similarity

Genes annotated directly (4):
- Copa (coat protein complex I subunit alpha): acts upstream of or within, ISO
- Coro1b (coronin 1B): involved in, ISO
- Ocln (occludin): involved in, ISO
- Rab13 (RAB13, member RAS oncogene family): involved in, ISS; ISO

GO term: protein localization to cell leading edge
A process in which a protein is transported to, or maintained in, a location within a cell leading edge.
Identifier: GO:1902463
Synonyms: protein localisation in cell leading edge; protein localisation to cell leading edge; protein localization in cell leading edge
Parent terms: is a intracellular protein localization
